Disease: Werdnig-Hoffmann disease
Species: Xenopus tropicalis
Database: Alliance of Genome Resources disease annotations
Description: A childhood spinal muscular atrophy that is a severe form and is characterized by muscle weakness onset from birth to six months of age, the inability to sit unassisted and that has material basis in a mutation or deletion in the telomeric copy of the SMN gene, known as SMN1, on chromosome 5q13.
Identifier: DOID:13137
Synonyms: acute spinal muscular atrophy; hereditary motor neuropathy proximal type I; HMN (hereditary motor neuropathy) proximal type I; infantile muscular atrophy; infantile spinal muscular atrophy; progressive muscular atrophy of infancy
Parent terms: is a childhood spinal muscular atrophy
Evidence codes: IEA electronic annotation

Associated genes (2):
- smn1 (survival of motor neuron 1): implicated via orthology, IEA based on SMN1 (Hsa), Smn1 (Mmu)
- vps54 (VPS54 GARP complex subunit): implicated via orthology, IEA based on Vps54 (Mmu)
